# Vitamin K Metabolism

Organism: Rattus norvegicus
Source: SMPDB, Enrichment Map gene sets
Note: members projected from human orthologs

Genes (3):
- Vkorc1 (vitamin K epoxide reductase complex, subunit 1)
- Ggcx (gamma-glutamyl carboxylase)
- Nqo1 (NAD(P)H quinone dehydrogenase 1)

Identifier: SMP0000464
